microRNA set: MGLL
Species: Homo sapiens
Database: miEAA, NPInter precursor

microRNAs (1):
- hsa-mir-30c-1
